Organism: Homo sapiens
Source: Alliance of Genome Resources disease annotations
Evidence codes: IAGP association of genotype and phenotype

Associated genes (1):
- SMCHD1 (structural maintenance of chromosomes flexible hinge domain containing 1): implicated, IAGP

Disease: facioscapulohumeral muscular dystrophy 2
A facioscapulohumeral muscular dystrophy that has material basis in digenic inheritance of a heterozygous mutation in the SMCHDI gene on 18p11.32 and a haplotype on chromosome 4 that is permissive for DUX4 expression.
Identifier: DOID:0111193
Synonyms: facioscapulohumeral muscular dystrophy 1B; facioscapulohumeral muscular dystrophy 2, digenic; facioscapulohumeral muscular dystrophy, type 1B; facioscapulohumeral muscular dystrophy, type 2; FSHD1B; FSHD2
Parent terms: is a digenic disease; is a facioscapulohumeral muscular dystrophy
